Organism: Homo sapiens
Source: Gene Ontology annotations
Aspect: biological process
Evidence codes: IDA direct assay; IEA electronic annotation

Genes annotated directly (2):
- SLC25A17 (solute carrier family 25 member 17): involved in, IEA
- SLC25A42 (solute carrier family 25 member 42): involved in, IDA PMID:19429682

Further genes annotated to more specific terms (1):
- SLC25A16 (solute carrier family 25 member 16)

GO term: coenzyme A transmembrane transport
The process in which coenzyme A is transported across a membrane. Coenzyme A, 3'-phosphoadenosine-(5')diphospho(4')pantatheine, is an acyl carrier in many acylation and acyl-transfer reactions in which the intermediate is a thiol ester.
Identifier: GO:0035349
Synonyms: coenzyme A membrane transport
Parent terms: is a coenzyme A transport; is a purine-containing compound transmembrane transport
Child terms with annotated genes: mitochondrial coenzyme A transmembrane transport (2)
